Organism: Homo sapiens
Source: TFLink, small- and large-scale evidence (part 4 of 4)

Targets, continued:
TARBP2, YWHAQ, RRM2, ZNF589, RRP8, GRIN3B, HLA-DMB, TSLIG3A, RBM39, DPP8, C1orf185, SMARCAD1, EIF2S1, CARM1, KLHDC9, PPCDC, ENO3, ARF6, DNAJC19, RPP14, PEBP1, NUDT18, TMEM182, AK7, FRS2,
PCLAF, SOS1, ZBTB26, BHLHE40, MEX3B, ERI2, B4GALNT4, FANCI, VANGL1, RBM12B, CNNM4, KIAA1328, CACNA2D4, SNAP29, SAP30, ANGPTL6, PIGZ, MYL5, PTRH2, SSU72, CTRB1, EFNB1, TP53BP2, TMEM278, ACACA,
SLC60A2, HSPA1B, NFATC3, ETAA1, CTSO, CAND1, ZDHHC13, EAF2, DMWD, STX4, REEP6, RNF208, ZBTB6, GCH1, TYK2, STK32C, TMEM144, TCERG1, KYAT1, RCAN1, PSAT1, GNAI2, SNRNP70, SLC17A7, DDOST,
RBM7, KCTD16, ORMDL3, EPOP, LMBRD2, GSTA4, NDUFS7, FOXP2, POLI, PTK7, C22orf23, VDAC2, MET, PHF14, UTRN, LARS2, UBA2, PIAS4, XRCC3, AEN, YKT6, STEAP1, OGFRL1, EIF2S2, ACSM4,
AGAP1, GOPC, CLDN7, ARMC12, HNRNPH3, FADD, DAXX, USP30, ATF3, NIPSNAP2, YES1, CYP20A1, HID1, RPL23A, C14orf119, LARS1, HPRT1, GAPDH, TIMM17A, CNOT3, ARPC5, PHF5A, HHEX, DLEU1, PXK,
DAPK3, EML3, AJUBA, STK25, ARL5B, NDUFC2, ABCA7, FBXO22, BIN1, ANKLE1, RLIM, LAPTM5, HERC1, POFUT3, KCNC4, CASC3, CEP55, SSNA1, TOR4A, UBAP2, KLHDC8A, HTRA2, ZFX, VSIG10, KANK3,
ENOX2, ATP6V1G2-DDX39B, GFM1, HSF4, NEK3, SLC6A19, ZNF169, CHID1, FCHO1, HECA, NF2, SH2D3C, KCNH1, PRDX1, TERF1, FANCD2, PTGES, C6orf62, LRRC8D, PATL1, PELI1, MARCHF3, SLC6A20, KITLG, GFPT2,
TUT1, BTBD10, ALG10, PUS1, SLC30A6, CAT, TMEM214, ZSCAN31, AEBP2, MMP19, TRMU, DNAJC22, SLC10A7, RASSF7, IKBIP, CNPPD1, OSGIN2, PPP3CB, ZNF280C, CFDP1, ERMARD, LONP1, HPS3, RNF34, ELP5,
PPBP, STK36, COMMD10, CASP6, HYAL3, GARIN5A, PPARD, C11orf42, ARHGEF37, FGFBP3, R3HDM1, TPD52L2, PTK6, TRAJ7, MIGA2, XPNPEP3, SLC25A45, MDS2, RASD2, TMEM64, ATPAF2, NCSTN, MTRFR, RALY, UNC5B,
EXOC3L2, IFNAR2, ZC4H2, CERS1, DZANK1, KRT3, RO60, HSPA1L, KLHL36, SACK1G, SPATA4, NDUFS3, LZTFL1, TASOR, MTA1, SREBF2, C17orf113, JRK, HEMK2, UCP3, TRA2B, SEMA7A, PTP4A1, CLVS1, TRPM4,
DENND11, RNPEPL1, RSAD1, TIMM44, TMEM242, ZDHHC1, ABCD1, VAC14, P3H3, KIAA1191, ACADS, PMCH, BACH2, MTMR10, SPATA1, WRNIP1, TRIB1, KCTD5, ANP32B, CREBRF, NEK9, NDC80, CDC42BPA, EIF4B, ASPM,
EXOC3L1, MMEL1, YIPF7, IWS1, NGLY1, CACNA1F, CXCR3, HOXD12, MTURN, ATOX1, AMPD2, ZKSCAN1, DNAAF2, GATAD2A, AIF1, VPS13A, TOP2B, SRSF6, GIMAP8, ST6GALNAC6, RAN, HIPK2, CA13, ALDH1L1, ASPH,
UCK2, WWP1, CNDP2, HOMEZ, ZNF148, SLC7A4, PSMC4, MSRA, ETV5, ARID1A, ASPSCR1, PRKN, WDSUB1, IRAK1BP1, MAN1A1, NDUFS4, EXOSC9, SESN1, IFI16, TRAJ21, PLCH1, GOLGB1, DNALI1, KLF15, EEF1AKMT4-ECE2,
MRPL21, GRAMD4, LPCAT4, SMURF1, LRP1, SNRPA, NAPRT, RBM42, GPHRA, ITGB1, H2AC21, TWSG1, FBXO7, MIS18A, VPS13D, XAF1, ANKRA2, POLR2K, ZNF254, FIS1, SMIM29, MBNL1, AUNIP, ARHGEF40, FA2H,
RPL26, RFK, MTMR14, CPSF3, RPS23, SGSM3, FOS, PIGBOS1, RCBTB1, VOPP1, PPIB, ZNF180, TEX30, KIAA1586, GATA5, MYOM3, UBXN2A, PLA2G12B, CCS, ARFIP1, ANKS6, TEX15, THOC7, PUM3, RBM26,
CYB5D1, SCARF2, TXNL4A, LBH, OTUB2, BUD13, CYP26A1, SRRT, NUP42, ETHE1, RSBN1L, PLD3, IL27RA, SRPK1, CRY1, S100A14, KIR3DX1, RPN2, IPO13, OTUD6B, SHB, MTR, COQ9, MPDU1, SSX2IP,
NBL1, MYBL1, SASS6, PUM1, RBM38, POLR1E, ABHD13, TAF1B, PSMB4, TMED5, UBC, SLC25A35, WIZ, TSN, MPHOSPH8, PBLD, AXIN2, PMS2, REDIC1, CTNNA1, OR13A1, LRP4, POGLUT3, ANAPC10, TEDC1,
LAP3, TPGS1, DCPS, SRGAP1, PPIL1, KIF20B, GLT8D2, CTBS, HES2, NHLRC3, AP3B1, TTC34, TAGLN, SPTBN5, CFAP36, POU4F1, ARHGDIA, PARPBP, VPS13C, SYK, FRYL, MLPH, ASAP1, B4GALT7, TPRA1,
RRAGD, SAMD9, RPS12, PCGF5, TXNRD2, MRPL19, RPS10, STK4, ZNF19, SAV1, HINT1, KRTAP5-5, RHEB, SP7, ARL5A, KANSL1L, CLOCK, C9orf85, ATXN2L, AARSD1, PROP1, BRF2, SLC33A2, CSK, DAP,
RFESD, PIGY, ZSWIM8, ANKRD50, APEX2, FBXW11, TNFRSF1A, RFFL, CMIP, TRDV3, PCED1B, RAB8B, ATAD3A, ERLEC1, AKR1D1, LIPT1, KCNH4, AGGF1, MYOF, DLD, C6orf47, MRPL28, IMPDH1, ZNF354A, DNAJC27,
SIL1, GRK6, TBCEL, SLC26A8, NARS1, RRBP1, SDC1, HS3ST3B1, TRUB2, PHF7, WARS2, EID2, DYNC1LI2, ETF1, HSPA9, CFL1, ZSCAN10, UBQLN4, MORN5, CENPH, PRSS50, TBKBP1, YIF1B, RUSC1, MRPL16,
HOMER1, PPM1G, IL1R1, CT62, ZNF654, RHCG, CKLF, LYSET, ZNF436, TXNDC12, KLHL2, SPACA6, SPATC1, BICRAL, SYNJ2BP, HSP90AB1, TMIGD2, NOSIP, IL36R, ZNF684, RNASEK-C17orf49, OGDHL, TMEM129, GJD4, IQANK1,
MYO7A, MAN1C1, DAD1, NFXL1, NCOA2, SEC23A, SMC2, PRR11, BRD3OS, ACADVL, GANAB, ZNF202, SMARCC1, MED21, FGG, NIT2, NDUFAF3, CNOT4, SLC35E4, SYMPK, MYL11, ATP6V1B2, MRPS14, HCFC2, RPS6KB2,
NLE1, LRCH3, SYT3, SLC25A34, MED29, ZNF354B, SLC19A2, USP16, SPTBN4, MYL3, ATP11B, ARHGEF10, PIK3R1, KMT2B, RNF182, STK17A, DDX59, IMMP2L, DPP9, H2BC4, SNRNP25, GPR15, LMAN2, TES, GNAT1,
INPP5A, FBXO15, MTCL1, DYNLT1, ATP1A3, MRPL49, PPP6R3, DDX10, SLC35B4, AKR7A2, TRIM47, ACADM, NFKBIE, RETREG2, IL17B, BABAM1, MAP3K10, EIF4E, QTGAL, MIPEP, SNX22, IFT54, CFAP68, SCARB2, MAML1,
TTC31, CENPM, DCAF12, DSTN, CARMIL1, ELK4, GPSM2, C1orf21, ALDH18A1, SLC9B1, RPL39, TAF1D, GNAO1, KPTN, F2RL1, LY6G6E, WIPI1, CALCOCO2, TSR1, BRAF, CARS1, SUCNR1, MBD3L1, SLMAP, CILP,
USP32, DTNB, MYO5A, HAT1, SLC44A2, DUSP4, POLR3B, CHMP6, FCHSD1, RHCE, LEMD2, ZNF74, MIS18BP1, PAPOLG, FANK1, IFT52, ZNF239, PDE5A, PNMA8C, KCNS3, BCAS4, MAZ, SESN2, HUS1, C3orf18,
COL6A1, ANO6, RNF185, LDB1, DUSP8, PSMD5, SMKR1, ZFTA, POMT1, FNDC3A, SOS2, CLTC, ATF7-NPFF, ASF1A, TMEM238, CEBPZOS, HCLS1, ITM2B, GTF2B, SNW1, ATP5MC1, C5orf22, DCUN1D4, FAF1, VPS13B,
TFCP2L1, IFT74, PITPNM1, MBOAT7, ZNF517, TMEM50B, AKAP9, SPIB, CTPS1, EIF3G, TREX2, CCL15, CBLN3, DLG5, AFMID, PARP6, PPAN, LBX2, BSND, PDGFB, MED24, PTH2, TIMM9, SMS, CAPZB,
ZBTB35, USP38, THSD8, TEX38, ELMOD2, NATD1, VDAC3, DGKZ, GPRIN1, ARL6IP4, TMEM150A, TEX2, FAM168A, TMEM41A, NIPSNAP3B, FAM234A, DIP2B, CHCHD2, DYNC1H1, ACTR2, MDP1, IL13RA1, LYPLAL1, DOCK4, C11orf91,
HIVEP3, RNASEH2B, SPATC1L, C9orf43, CCDC43, LYPLA2, MED26, MFF, FTH1, FCSK, TSC22D3, PRICKLE4, PCDH9, PBX2, TAL1, KLHDC3, LIN7B, CARD9, BLTP3B, TREX1, DIAPH3, ZNF41, HEXIM1, GAS2L3, KPNA4,
NAB1, SUGT1, CTXN1, RGS1, CDK20, POP4, MTDH, SCAMP5, NLRP7, ZNF276, NR1D1, GABPB1, CLCF1, RLN3, NDUFAF5, CASKIN2, ZNF559, GHRL, RPAIN, S100A2, ACBD5, EXOC3L4, PLA2G4D, VPS41, MED11,
RTN3, LINC03040, ABHD14A-ACY1, CNBD2, GIT1, RPL13, ERLIN1, STXBP4, SNRPD2, METTL25, SPEF1, CCT8, TMEM106C, RAI1, FLVCR1, EMC10, MS4A3, IZUMO4, FOXO3, HPF1, CDKN1B, TBCC, RPL22L1, SUSD3, TRAJ44,
OIP5, BAHCC1, WDR3, D2HGDH, NCAPD3, ZNF502, AP3S2, ZFP36L2, ADARB2, IRGQ, SLC30A7, KIF15, METAP2, RAD18, ZC2HC1A, NDUFS8, ZNF552, NHP2, ARMC8, KRCC1, TRIM32, MICAL3, IL12A, LRRC59, TEX55,
UFC1, WDR37, TASL, MAML2, ZNF121, TMEM167A, INIP, STRIP2, NDUFA2, ZNF696, WDR19, DOT1L, TPP2, ABLIM3, LCP1, FTSJ3, ILKAP, ZFYVE16, NOL3, RCC1, SUN2, ZBTB42, LNX2, P2RX7, NRG4,
CHRAC1, ZFYVE26, CIMAP3, NINJ1, ARHGAP31, DCTN6, ALPL, P2RX5, PGAP2, PIM3, ZNF35, NDOR1, CKLF-CMTM1, TMEM263, SPCS2, ANXA4, PDLIM1, RHOG, LMCD1, ZNF396, DDB1, GFI1, YWHAG, KPNA6, ATP6V1F,
ACADSB, SRP9, ZNF771, LYPD5, XPOT, PAOX, MGLL, FAM120AOS, RBM4B, OTULIN, CREB3, ZNF446, RNASEK, TSPAN13, IDH3A, PALB2, PLPP5, EMC1, ANKRD28, SENP3-EIF4A1, WDR97, SYCE3, NACA, CFAP298-TCP10L, B3GNT3,
RBCK1, DUSP22, POGLUT2, DDX39B, RNF5, RPL11, RPS27L, TTC17, EMID1, NUP50, RANBP1, IL10RB, CLCN2, ETFDH, IFTAP, NAGLU, SFR1, WDR91, NAA15, SSBP4, UTP6, TNFAIP8, ARMH3, KIF26A, STEAP3,
PXMP4, TTF1, CARMIL3, PEX1, UBE2J1, ZNF530, MARCHF5, CCDC28B, DNAH10, PLCXD1, CD22, TCN2, TBC1D7, GOLGA4, PIGB, SIDT2, RHBDL3, ZNF57, HMG20A, GAN, MATCAP2, RNF151, HPCAL1, ELF1, PLAAT3,
ITGAL, INTS3, GABRQ, ZNF594, RAB40B, MBD3, H2AC18, B3GNT2, VSTM4, GLS, HNRNPUL2-BSCL2, SPEF2, SMYD3, DCTPP1, FOXM1, TOMM34, NDUFB7, CYLD, NCR3, PHC2, STARD3NL, NAB2, PPID, ZNF217, NLRC5,
SUPT4H1, LYRM1, MUC20, RPL35A, MKRN3, CHPF2, SKP2, TRAJ20, CNPY3, BANK1, POMGNT2, CARS2, ZNF839, UBL7, ING4, GADD45G, PLAU, SEMA3C, MAFG, MMP11, NRIP1, AGPAT3, RNF217, PON3, RNF224,
CEP57, MAPKAPK5, CFAP221, MYC, MYCBP, TPR, FES, FZD2, NUMB, WNK1, FCGRT, LARGE1, REPS1, SGSM1, PLEKHH2, ARF5, EIF4A2, NABP1, SEC14L1, DNASE2, SGMS1, FAM228B, PIK3CD, TMEM50A, TAFAZZIN,
ARSA, KLK1, TBX1, NSUN2, SF3B1, ZNF26, QSER1, HOOK2, DENND2C, ARL8B, PCNT, BHLHA9, MED13, CABLES2, IFT57, NDUFB9, PRKRA, SUSD4, NME1, GPLD1, CPSF4, SCLT1, UQCRQ, ATG13, FZR1,
DNM1L, KCTD9, EVL, GPR153, MOCS3, BOD1, SLC16A5, LDLR, CPEB4, ZNF329, MAML3, AP3M2, GRB2, RIOK1, CEBPD, WDR7, RPS4X, RAD51AP1, SUV39H2, IGHJ5, PRR12, PTPN12, EPB41L4A, STX2, TRIM46,
MDGA1, UMAD1, RASGRP2, LOC645967, EGR3, FRA10AC1, PSMB3, THYN1, ZNF280A, MCM3AP, KLRK1, TM2D3, CYB561, ATP6V0A2, DNAJC4, MND1, PAX8, ARPP19, SDCBP, CLIC2, ACTL6A, SEC22C, FZD5, TSNARE1, ZNF678,
GZF1, TMEM179B, FERRY3, PARL, CLIC3, CHMP2B, RYBP, S100A11, CXorf38, TMEM198, OTUD3, WDR74, IFI30, DISP3, CFAP210, PLEKHB2, SLC16A1, ARNT, PRRC2B, GAB2, DAGLB, HELZ, RIN1, TM2D1, SNX6,
RPRD1B, FOXJ2, CGRRF1, GSTM4, C5orf24, ABCB8, ATP6V0B, SPIRE2, ATP5IF1, ZMYM3, CORO7, ERMAP, SLC27A4, PIR, TRAK2, TSC22D1, VPS52, ZSCAN22, ARHGAP42, CNBP, EPHX2, TRIM65, ATG9A, RD3L, CUEDC1,
PALS1, DPF3, SOCS5, MNDA, SIK2, NUDT19, CTDSP2, IFT25, CCDC126, METTL5, KCNN3, USP49, DNAH14, MRTFB, SAC3D1, IDUA, HSD17B6, MBTPS2, RABEP1, GSN, ASB16, CGGBP1, TCP11L2, LSM8, TMEM183A,
FMR1, CXCL12, MT-ND2, LRP2BP, BBIP1, HMGN2, EIF3F, PIK3C2B, MRPS6, YDJC, MYEOV, NSUN4, ZC3H10, IPO9, KIF9, SLF2, UPP1, EIF4G3, CRHR1, MDM2, PPM1K, EIF5B, ZNF133, EMP3, PDK1,
GSK3B, TRAJ52, IDH3G, RNF19B, INCENP, ABCB6, CYP2E1, GNG12, ABCE1, SLC20A1, MKI67, DDRGK1, STIM2, GOLGA2, MAPK13, GCSH, DPH5, PABIR1, NUMA1, TNFRSF18, PTGES3, PIP5K1C, MAPKAPK3, RIMOC1, CHCHD6,
ZNF236, MMP14, CMC1, LRRC24, CPLANE2, ERGIC2, HTR7, ACP5, ACAA1, RAPH1, WNK4, ATRIP, CAMSAP2, ARRDC2, RUMY1, VARS2, ZNF175, MAP7, ALG1, CMTM4, BTRC, DNAJA2, FN3K, ZMPSTE24, RPL10,
RPL28, MGAT1, CD74, ELOVL5, TRIM58, MAOA, SEC22B, ARID5A, CDC73, ZNF398, CFAP65, LDHD, RENBP, KCTD10, TMEM165, BAHD1, C2orf76, FHIP1B, CTDP1, TMEM39A, CRIP3, EGR1, PEX6, FOXRED2, FAT1,
SLC25A17, B3GLCT, PTEN, FBXO45, TRIP13, PTAR1, STARD4, IARS2, BNIP3L, KNTC1, CCSAP, ANAPC13, STRN4, SREK1IP1, TNNC1, DPY30, ANKRD46, GDPD4, FAM131C, ZNF557, NIT1, FOSL2, AKT2, TLCD5, TAMM41,
MFN2, SF3A2, SCN1B, USE1, FGF11, LONRF1, NAP1L1, NOM1, EXOSC1, URM1, MYOZ3, ST6GALNAC4, PNP, CPNE1, DLST, RPL9, TULP2, STAP1, HMG20B, CYB561D1, FNBP4, SLC25A44, S1PR1, MAP3K2, PIK3R2,
ASCC1, ARHGEF25, KDELR3, PRPF38A, KCNJ6, SEC24A, EIF3J, NHLH1, CYS1, SCRIB, ARHGAP30, ZNF718, SYPL1, SERGEF, EXT1, SLC35G1, INTS14, STMN1, CCPG1, KCTD6, RBSN, GRIN2D, METTL23, LEKR1, EIF2B5,
MAPRE3, ALDH9A1, POLA2, ZNF570, TRAPPC3, EHMT2, BCL7B, RDH10, ACTL6B, RNF7, NFYC, ZBTB49, SMIM24, BORCS6, TRIM52, RUBCNL, RNF32, H2BC9, OBSCN-AS1, ZBTB14, TYW5, KIAA1143, ZSCAN20, LTO1, ZNF808,
DSTYK, CHCHD10, NOA1, SATB1, GCN1, CIAO1, ZNHIT1, MBD1, ACHE, ITCH, ERCC6L, TSPOAP1, SOD2, UST, LNX1, PRDX4, RPL27A, MELTF, ITGA4, MAP1LC3B, IGHD5-12, ODAD1, SLC22A5, TMA7, ZNF430,
KIAA0753, PPIL3, TMEM158, CDCP1, CMPK2, PSMG1, ZFPM1, AFDN, CCDC107, SETBP1, DACT3, RASSF8, IFT81, DUT, BABAM2, DBF4B, ZNRF1, NOP2, LRBA, DCP1B, KARS1, AP5M1, KLHL28, CARD8, COA8,
ZSCAN12, CD300A, ZNF449, DISC1, ATL1, H2BC18, DPEP2NB, MRPL40, FTSJ1, SRSF11, RIC1, NCOA7, FNDC1, NUDCD3, RACGAP1, ARMH4, C11orf98, FLOT1, SYDE2, GCKR, MRM3, IGHA1, C15orf61, RESF1, CKS1B,
HBP1, ZNF879, ATG4D, ATP6V0E2, CSF3R, HIPK1, KRI1, RPS19BP1, TMED1, FAM227B, PEX14, TWF1, RBM15, SH2D2A, RPRD1A, KRTAP10-6, HAPSTR1, PYROXD2, PIPOX, EEF1AKMT2, SPACA5, VPS37C, LATS2, DENND5A, LTBP2,
DNAJC30, PPM1B, EFR3B, TM4SF19, GLRX3, MRPL33, CDH15, ERF, ZNF425, TUBGCP6, TRAPPC2, MCM9, SETD5, LIN54, NLN, SPOPL, FAM181B, CLDN23, AMDHD2, SFMBT1, NR2C1, CEP78, ZNF263, ADAM29, RBMX2,
ZNF366, TNFRSF21, CCDC28A, PTCD3, TBC1D10A, CNST, KRT15, UGGT1, ALOX12, ATP5F1A, C10orf143, SNX29, ABCF3, AARS2, BSG, CDC20, ACCS, MAP3K21, LCORL, SEPTIN7, HIC1, REST, E2F4, ANKRD33, LTAP1,
PIH1D2, DDX51, DRAM1, TYW2, LTBP1, VPS37D, TMEM161B, ADGRE2, PNOC, PSME3IP1, SGO2, METTL4, AHI1, FASTKD3, SLC29A1, LRRC20, TMPRSS9, H2BC17, APBA3, ORC1, TP53TG5, UBE2I, PITHD1, APAF1, PLD1,
COL20A1, TNFSF14, TMEM185B, FOXO4, MORC2, COX5A, SCAF8, SLC35A5, CHD7, USP24, GATD1, SMARCD3, IGF2BP2, KRABD5, MAGEC1, PTPN9, PLXNB2, ULBP1, NCOA6, FNDC8, GEMIN6, XRN1, ALG6, ZBTB11, MESP2,
RP9, CNN1, SUCLG1, DR1, PRMT2, SLC25A12, PNPLA4, USP46, C11orf65, ABHD8, ARHGAP27, DDIAS, LEAP2, BLTP3A, PRCP, MAPK8IP3, SEMA3B, DUSP11, FNTB, FKBP1A, ERP44, EPB41L2, ZNHIT3, MRPL52, GSE1,
ICA1L, HDGF, NUP62, STYX, ATP10D, TAF1A, SUN3, DNAJC12, NDUFAF7, ZNF546, TMEM205, SAMD15, C2orf92, LCLAT1, CDC16, ARL11, CAMK2N1, SZT2, GPRASP3, WDR18, SNX3, WDR35, PEDS1, ZNF324B, TMEM38B,
GYPB, PMPCB, RSRP1, HASPIN, ABCF2, LATS1, BKGD, SLC25A43, ERVK3-1, NKRF, HSPA8, EDRF1, ZNF639, TENT5C, SLC25A1, THEM6, C8G, PTP4A3, ZNF426, UTP23, FAM78A, FGD4, VCP, RPL15, CORO2A,
ZNF781, IGF2R, PFKFB2, BCLAF1, TP53INP1, FBXO33, HIKESHI, SLC10A3, PSMB10, HS1BP3, USO1, B4GAT1, CAPN15, LIG4, SYN1, NUP98, DAO, SF3B4, FHIT, VPS18, ING5, CNOT7, ATP2A2, WDR83OS, DNMBP,
PROCA1, BMP6, UBTD2, HDDC3, GLIS2, PSMD10, STRADA, TPGS2, TEX261, ASAP3, UBE2W, COQ4, YIPF6, CYB561D2, OSMR, MFGE8, PNPLA2, SAFB, HOXC5, RPS3, FAM174C, AGFG2, MAGOH, CLEC17A, ABTB3,
RNF11, CXCR4, DLG2, GPNMB, SLC4A1, TNFAIP3, POLN, PLPP7, ERICH6, VWA1, CWC15, POMT2, TGFB2, CTCF, DGCR8, NBN, TSC22D4, MCM6, TUBB4B, RCBTB2, PHLPP1, HMGCS1, SCYL3, EP300, ARL6IP1,
FSD1L, LMLN, MGST2, BUD23, ZNF189, PUS7, PPIP5K2, ZHX1-C8orf76, ZMAT1, DENND5B, CCNB1, PYGL, ZBTB41, PLA2G12A, LRRC71, H3C1, SS18L2, TBK1, BATF, EIF4A3, NOXA1, HS2ST1, CCNG1, STK35, REM2,
MPND, IKBKG, CEP290, LAMA5, DCPH1, NBPF15, GALNS, PEX5, SIRT7, MSMP, RNF41, CBFA2T2, PFKM, WFDC3, PIP5K1A, GFI1B, NFATC1, RUNX1, ARHGEF12, PLIN3, BMP8B, ZNF33B, TRIR, PPM1L, TSPAN1,
CCDC146, FYN, DCAF13, DHX40, LUC7L, PUS3, PHF21A, PAIP2B, PLRG1, MPI, C18orf21, MSH6, RPLP0, DIS3, C5orf52, RNF123, RHOBTB1, PSMB9, LINC02898, HNRNPA1, RAB11FIP5, STAMBP, ZMYND15, ALG14, IGLV11-55,
DNAJC17, SNIP1, ACSL3, COCH, CTC1, PRXL2B, ITPKC, KLF4, STMN3, POLR1A, ARHGEF18, HSPA4, DENND1A, NXPH4, TOR1AIP1, CENPT, SLC40A1, TIMM17B, CRTC1, MYMX, LDHA, GPC6, DNAJB11, GPATCH3, RPS28,
RBM45, SH3YL1, H2AC6, PELP1, SANBR, PON2, SEPTIN11, TAF11, B4GALT5, KIRREL2, PLIN5, LPCAT1, RPS6KA1, TMEM68, ZNF142, ASXL1, PATL2, PSME2, PIERCE2, ESCO1, GGH, EPB41L5, DRC5, SLC35E3, QKI,
CABIN1, EFCAB14, EZR, RPS16, FN1, NEMP2, PMEPA1, UCKL1, PTPDC1, GAREM2, RPL41, FAM187A, MRPL55, PODNL1, ZNF846, MAGI3, HMCN1, CD160, HIP1R, PSMB1, ZBTB10, PRICKLE3, UBR7, NEMP1, AHSA1,
ZNF182, APC, PLAAT4, SIDT1, DUSP1, CHKA, SNRNP40, TRBV13, NOLC1, GTF3C5, GPATCH2L, IFITM5, RUNX3, MAGEH1, EREG, STK32B, TALDO1, SNX4, SLC16A6, MIIP, RPE, TBX6, ARMCX6, PUS7L, PAX5,
DENND2D, STAB1, CDKL5, DNASE1, AGBL2, NUBP1, FAM53C, RTN4RL1, PPM1F, OSTM1, SLC33A1, C3orf52, DGUOK, ZBTB37, ESR2, VAMP8, CLN6, SCARB1, PEX13, EEF2K, SDHB, CSNK1G3, PLXDC1, ZNF75D, PDSS2,
CYP39A1, RAB29, RNF144A, DSCR8, GDF2, TKT, CTNNB1, TMEM18, SLC4A8, BLVRB, PRPF19, SLC8A2, HPN, MON1A, MIP, UCHL3, AP1AR, NUDC, PES1, PBDC1, ATRX, NSMCE4A, SPRY4, STUB1, GATAD1,
CAMK1D, ZNF544, KATNAL1, ZNF423, COQ8B, RAB20, MRI1, ATP5PB, CHN1, TOMM6, ATL3, DCAF16, CDKN2D, KLHDC8B, SMAD2, GMPR, TYMS, PTK2B, MYRF, MATN1, FBXW4, ZFYVE19, PPFIA3, ZNF699, ANGEL2,
ZNF444, PGF, SLC36A1, REXO4, CACNA1H, USP35, ZC3H8, SENP7, TRIM24, ZBTB32, GMPR2, ERP29, POLR3A, DDX50, SMOX, SIK3, DNAJC14, SOD1, KLHDC4, CTSA, ZNF865, RNF149, ZSCAN9, INPP5E, DPH7,
IL32, NRM, TRMT61B, ERCC5, RHOT1, GSTM3, PLEK2, PGBD1, TMEM272, RALB, DNAJC24, ORC4, ATP6AP1, CSF1, LPAR2, PSCA, GOT1, SMARCD1, GLG1, NEURL4, ENO1, PDCD7, FGF5, STXBP1, GABARAP,
PLA2G4B, IL17RA, ABHD3, B3GALNT2, SHLD1, GNL1, MAN2A1, HBG2, COPB2, TSPAN32, TMEM105, AFAP1, GABARAPL1, NDUFS6, TBC1D19, COA6, CELSR2, ARPC2, SLC25A29, SMPD3, FBXW5, LHX4, ACTN4, PRPF40B, SLC2A13,
PHACTR4, SCNM1, OLFM2, ARF1, MIX23, COL9A3, PLXND1, ZDHHC4, EFHC1, CASTOR3P, MAP1A, SIAH2, KCND2, TRAP1, RNF168, NEK8, DRG1, IARS1, WDR70, KIF22, DNAAF1, ATRN, AMIGO3, SLC35B3, KANSL1,
KRT79, TRAJ18, ISG15, IFI27L1, IPMK, TENT5A, TECR, SPOP, ATP2C1, NCAPD2, PIP4P2, RALGPS1, MSH5, RTN4IP1, RUFY1, CDK5RAP2, RNF6, RPL14, CACUL1, JAG1, IQCH, FAM199X, COL7A1, SIRAL2, USP7,
WDR76, CRYBG3, AMIGO1, CCNE2, WDR1, SRRM5, FKBP10, CHURC1, USP15, PRKAR1B, KLHDC1, ZDHHC5, CDC42EP5, MRPL44, CEP89, INTS15, ZNF77, ANKRD13C-DT, ADISSP, SLC7A9, FOXN2, SEC16A, IRF3, MAP3K3, CLTCL1,
ARSB, DNAL4, CHMP1B, NACC1, CEP131, LRRC8C, KDM5B, SON, WDR13, KPNB1, CCAR2, PUS10, RPS9, STAT5A, HAX1, KLHL22, STX16-NPEPL1, PLA2G6, CD53, BLNK, NCKAP5L, C1orf232, SUDS3, EIF2B1, PKD1,
CARD11, PCNA, TAF1C, CALML4, ITSN2, MAP3K7, CHMP4B, TWF2, DEGS2, NANS, ITPRIP, DCTN1, SS18L1, ELL2, ADAM19, EPB41, MKNK2, CR1L, PKDCC, VAMP3, MAP7D1, CCNF, ZNF554, TRA2A, MSL3,
MRPL15, POGZ, ING3, ASPNAT, TCEANC2, EMC3, TRIM56, PRKD2, SERPINH1, TPCN1, STRAP, API5, FAM76B, NIPBL, EXD2, RMP64, PDIK1L, SWI5, PXMP2, IMP4, NADK, IKZF2, EIF1B, UHRF2, TNS2,
GSTZ1, PIBF1, CTNNBIP1, SPRED3, PIGF, MMACHC, AHSP, ACTN2, SMARCA5, LMBR1L, DDX3X, HEY1, SNF8, TIMM22, TRPC4AP, ZNF264, SYT17, ETFA, CCND2, REL, MYL12A, TP53INP2, WDR55, RAB4A, INAFM1,
EXPH5, FUOM, PDRG1, PIN1, ERGIC1, CNOT10, NUP88, TSHZ1, TEFM, UQCR11, GPR19, TAFA3, GRB7, SNRPD3, GLMN, CHRND, PPP6R2, EIF5A, RFWD3, USP28, DEK, MAK, KDELR2, ANKRD52, FASTKD1,
PPM1M, DPP7, EPHB3, G3BP2, BIVM, S1PR5, ERAP1, H2AC11, ZFYVE21, NAA80, AKIRIN1, ZNF438, ATXN2, SCNN1G, CLDN2, CCNL2, RFX3, TMEM187, MRPS31, LRP2, G2E3, UBE2D2, WFIKKN1, PLEKHH1, CUL5,
VAPB, SLC25A3, EPM2A, APBB3, TPM2, NAP1L4, C2orf69, SMAP2, TECPR1, NPRL2, TET3, DMGDH, THADA, CXXC4, TMPO, ESYT2, RFLNA, NANOS3, ZNF81, YRDC, DLX3, SH2D3A, CPOX, MIEF2, ADGRG1,
COIL, TTLL11, ENTPD3, POLA1, MLYCD, LRRC75A, SDHAF3, YJU2B, ALOX5AP, TTC7A, ZC3H3, RASA2, GPR63, PPP1R9B, MSN, TAFA2, TNIK, CLDN6, RIMS3, YAE1, TRAF3, BRD8, TRAPPC5, MTRF1, JUND,
GRAP2, PTPN1, TNRC6B, LSM11, RLF, ERCC6, IL12B, COX4I1, ZNRF2, TCF4, RABGGTB, NUDT9, TRPT1, PYURF, MED28, C8orf58, TRAJ13, MPEG1, MAD1L1, PPP2R2D, E2F3, ZFAND3, KDM8, NR4A3, CERS5,
WDR5B, ATP9B, CPSF2, CKAP2, NECTIN2, CCDC121, LARP1B, PHOSPHO2, NDUFA9, CDKL3, ST7, MOV10, PAAF1, FCRL4, C19orf67, FOXD1, NDUFA6, THBD, SLC12A9, DIS3L2, DLAT, TNFRSF14, RAB7A, ZMYM4, APIP,
CCDC80, CUL4A, FAM110A, TESK2, MBD6, ABCC10, FGD6, RPL36, ZNF510, ZDHHC9, UGCG, ZNF92, ADAT1, VPS33A, AP4E1, SYNCRIP, CCDC66, MTMR4, GOLPH3, CEP85L, BORCS7, ATP5MG, DPF2, PRKCG, TRAJ9,
ECI1, PGPEP1, ZNF844, RAPGEF2, TAF6L, CEP120, ZNF428, AFG2A, ADI1, BATF3, RGS9BP, IQSEC1, TMEM230, PSMB2, AGO3, STX17, GPS2, RGCC, MED8, PLCD1, INPP5J, MIF4GD, GLRX, WDR75, SKA1,
SAP18, CD46, PLEKHF1, PDP1, CD302, AKR1C2, TRMT1, TGIF2, LRRC3C, ARID4A, LYPLA1, CFAP20, STC2, FZD8, PFN1, UFM1, CCDC167, C19orf73, HOXB2, SDE2, MZF1, TRAJ22, CTSC, GPBP1L1, TXLNG,
ARFGEF2, TOGARAM1, MORN2, RILPL1, LRMDA, GLT8D1, IRF9, CLPX, CCDC88C, IBA57, CCNH, UBE2F, SLC12A7, UBE2L6, ANKRD39, UBXN6, MAU2, DHX33, PAXIP1, SARS2, CCDC69, EPM2AIP1, TTC14, TBC1D10B, WDR53,
ENTR1, SETDB1, C9orf50, COASY, ABCG1, EXOC6B, CDK5RAP1, TCN1, PDE8A, IFITM3, TRAPPC4, RPL18, LFNG, KDM2A, CHST3, CDCA8, RNH1, GPR35, NCBP2, TCF23, FMNL1, MEGF8, MANBAL, KLHL27, RNF44,
CCDC51, TMEM43, GMIP, CNNM3, SMIM10, VRK3, HSPA2, H2BC3, VSNL1, DGAT1, BTBD7, SLC25A32, NASP, HS6ST1, NELFA, SNX14, GNL2, SNRK, SETD9, ZNF177, DYNLT4, BROX, PTH2R, HBM, FYTTD1,
TXNRD1, ZFYVE1, HSPE1-MOB4, TMEM51, DEPDC4, TPX2, MNMIP1, BICD2, SAMD4B, PLCG1, PRSS22, VCPIP1, PRMT6, POLR3H, KLF7, WDR43, ZFP36L1, BPTF, FGF21, EFNB2, PIAS1, RGS2, PDE4A, TESC, PCBP2,
CCDC32, KIF19, TRIM68, TMEM203, RIC8B, MLXIPL, CRYBB1, KIF2C, MLX, PARN, GLTPD2, PHB2, CERS2, USB1, HNRNPAB, DSCC1, ANKRD13D, KATNIP, RABGAP1L, MGRN1, CCDC85C, LENEP, H2AC12, SELENON, POLB,
LBHD1, CAP1, IQGAP2, PPA1, TNFRSF1B, CAV2, MAN2B1, MTCL2, ATG2B, WDR26, XPO5, ZXDC, RIBC1, CPT1C, B3GAT3, TBPL1, NDUFA12, KEAP1, ZBED11, CEBPG, SOCS7, WDR24, NCEH1, BCAS2, SMIM1,
APBB1, MYD88, TTC38, DNASE1L3, UBN2, MEIS2, ISLR2, GAR1, DDX1, C1orf174, LRP12, NT5DC3, PRUNE1, LLGL2, BOD1L1, SF3B6, SCG5, CEP128, OPHN1, DHRSX, COPS5, TRMO, MAPKBP1, RHOA, THOC1,
FUNDC1, TMEM156, ERBIN, SLC22A11, CUX1, PEA15, H6PD, PPP2CB, YBEY, WDR48, PCF11, UBE2S, ZZEF1, CREB3L2, SIPA1, HNRNPDL, LAD1, AKAP1, RWDD2A, BBS10, STK10, SPECC1, KPNA1, TRAPPC14, KCTD2,
FSD1, BECN1, OXLD1, NSMCE1, POLD4, NSA2, NPIPB2, AMACR, ACBD3, EXOSC5, TOE1, PYCR3, TNFSF15, PLA2G4C, PALM2AKAP2, LRRC47, HOMER2, OXSR1, ANKRD26, ZNF213, ACAD8, SCFD2, LUZP1, DNAAF5, DPYSL4,
PPRC1, IMPDH2, TLCD1, PHETA1, QRICH2, TFAP2A, PALD1, PLEKHM3, TIPARP, FAABTP, RRAS, TRIB3, COTL1, STARD6, USP22, ZER1, ZNF580, IFNAR1, IGF1R, KBTBD2, PIGW, SNAI3, ITFG1, PITPNA, RNGTT,
STRBP, TBC1D20, GPR171, NOL12, MIA3, ORC2, CLN3, ZDHHC3, SLU7, TDP1, SCAI, IFT46, TPRN, RTBDN, YTHDF3, C16orf86, SPTLC1, HYAL1, BCAP29, SHPRH, H2AX, CFP, SLC9A2

Transcription factor: MTA3 (metastasis associated 1 family member 3)
